Organism: Mus musculus
Source: miEAA, miRWalk GO mature

microRNAs (1):
- mmu-miR-15a-5p

microRNA set: GO0043596 nuclear replication fork
